microRNA set: protein localization to plasma membrane raft (GO:0044860)
Species: Homo sapiens
Database: miEAA, GO Annotations indirect mature

microRNAs (197):
hsa-miR-6766-3p, hsa-miR-486-3p, hsa-miR-3074-3p, hsa-miR-8485, hsa-miR-663a, hsa-miR-30c-1-3p, hsa-miR-4649-3p, hsa-miR-4454, hsa-miR-4755-3p, hsa-miR-423-3p, hsa-miR-203a-3p, hsa-miR-5011-5p, hsa-miR-329-3p, hsa-miR-7856-5p, hsa-miR-17-5p, hsa-miR-520g-3p, hsa-miR-548ah-5p, hsa-miR-455-3p, hsa-miR-5004-3p, hsa-miR-766-5p, hsa-miR-508-3p, hsa-miR-526b-3p, hsa-miR-1277-5p, hsa-miR-1261, hsa-miR-32-3p,
hsa-miR-199a-5p, hsa-miR-627-3p, hsa-miR-6836-5p, hsa-miR-1245a, hsa-miR-485-5p, hsa-miR-6132, hsa-miR-15b-5p, hsa-miR-4691-5p, hsa-miR-6787-5p, hsa-miR-4445-5p, hsa-miR-208b-5p, hsa-miR-887-5p, hsa-miR-124-3p, hsa-miR-890, hsa-miR-3619-5p, hsa-miR-93-5p, hsa-miR-3941, hsa-miR-3174, hsa-miR-4775, hsa-miR-4477b, hsa-miR-192-5p, hsa-miR-6131, hsa-miR-548s, hsa-miR-372-5p, hsa-miR-20b-5p,
hsa-miR-6883-5p, hsa-let-7a-3p, hsa-miR-570-3p, hsa-miR-7106-5p, hsa-miR-4517, hsa-miR-4722-5p, hsa-miR-4673, hsa-miR-4435, hsa-miR-148b-3p, hsa-miR-3918, hsa-miR-6721-5p, hsa-miR-297, hsa-miR-371a-5p, hsa-miR-4728-5p, hsa-miR-5586-3p, hsa-miR-3924, hsa-miR-4765, hsa-miR-1185-2-3p, hsa-miR-7162-3p, hsa-miR-6785-5p, hsa-miR-3187-3p, hsa-let-7f-2-3p, hsa-miR-6895-5p, hsa-miR-219a-5p, hsa-miR-4468,
hsa-miR-15a-5p, hsa-miR-6884-5p, hsa-miR-4695-5p, hsa-miR-584-3p, hsa-miR-6821-3p, hsa-miR-6799-5p, hsa-miR-4277, hsa-miR-4320, hsa-miR-6892-5p, hsa-miR-4307, hsa-miR-106a-5p, hsa-miR-214-3p, hsa-miR-4796-3p, hsa-miR-1185-1-3p, hsa-miR-30b-3p, hsa-miR-4692, hsa-miR-4645-5p, hsa-miR-4463, hsa-miR-6858-5p, hsa-miR-4689, hsa-miR-302b-5p, hsa-miR-670-3p, hsa-miR-6083, hsa-miR-6892-3p, hsa-miR-190a-3p,
hsa-miR-34a-5p, hsa-miR-373-5p, hsa-miR-3973, hsa-miR-6499-3p, hsa-miR-6788-5p, hsa-miR-4701-5p, hsa-miR-519d-5p, hsa-miR-182-3p, hsa-miR-4707-3p, hsa-miR-195-5p, hsa-miR-4693-3p, hsa-miR-5193, hsa-miR-107, hsa-miR-8062, hsa-miR-4433a-5p, hsa-miR-338-5p, hsa-miR-588, hsa-miR-7977, hsa-miR-4782-3p, hsa-miR-6081, hsa-miR-5690, hsa-miR-6792-3p, hsa-miR-4303, hsa-miR-6753-5p, hsa-miR-424-5p,
hsa-miR-6840-3p, hsa-miR-495-3p, hsa-miR-642a-5p, hsa-miR-6510-5p, hsa-miR-4787-5p, hsa-miR-6513-3p, hsa-miR-3689a-3p, hsa-miR-6790-3p, hsa-miR-7-5p, hsa-miR-4785, hsa-miR-603, hsa-miR-3609, hsa-miR-5787, hsa-miR-30c-2-3p, hsa-miR-26b-5p, hsa-miR-149-3p, hsa-miR-20a-5p, hsa-miR-3150b-3p, hsa-miR-6780a-5p, hsa-miR-103a-3p, hsa-miR-6838-5p, hsa-miR-6848-3p, hsa-miR-4505, hsa-miR-519d-3p, hsa-miR-6516-5p,
hsa-miR-497-5p, hsa-miR-761, hsa-miR-378a-5p, hsa-miR-2276-5p, hsa-miR-567, hsa-miR-4791, hsa-miR-34c-5p, hsa-miR-449a, hsa-miR-362-3p, hsa-miR-660-3p, hsa-miR-1273h-5p, hsa-miR-5688, hsa-miR-520h, hsa-miR-1911-3p, hsa-miR-6779-5p, hsa-let-7f-1-3p, hsa-miR-208a-5p, hsa-miR-8079, hsa-miR-6843-3p, hsa-miR-6749-3p, hsa-miR-4514, hsa-miR-4789-5p, hsa-miR-4731-5p, hsa-miR-302d-5p, hsa-miR-371b-5p,
hsa-miR-98-3p, hsa-miR-1238-3p, hsa-miR-616-5p, hsa-miR-106b-5p, hsa-miR-4784, hsa-miR-34b-5p, hsa-let-7b-3p, hsa-miR-16-5p, hsa-miR-194-5p, hsa-miR-6165, hsa-miR-1908-5p, hsa-miR-3689c, hsa-miR-873-5p, hsa-miR-665, hsa-miR-324-5p, hsa-miR-3201, hsa-miR-556-5p, hsa-miR-3689b-3p, hsa-miR-1-3p, hsa-miR-4729, hsa-miR-3140-3p, hsa-miR-3663-5p
